Gene set: corpus cerebelli
Species: Danio rerio
Database: FishEnrichr library Anatomy GeneRIF
Set type: genes linked to the term through PubMed papers that mention both

Genes (9):
- 192346
- gpia (glucose-6-phosphate isomerase a)
- gpib (glucose-6-phosphate isomerase b)
- grid2 (glutamate ionotropic receptor delta type subunit 2)
- ntf3 (neurotrophin 3)
- ntrk1 (neurotrophic tyrosine kinase, receptor, type 1)
- ntrk2b (neurotrophic tyrosine kinase, receptor, type 2b)
- ntrk3a (neurotrophic tyrosine kinase, receptor, type 3a)
- rnf152 (ring finger protein 152)
